# MAP3K1 (mitogen-activated protein kinase kinase kinase 1)

Organism: Homo sapiens
Source: PTMsigDB
Category: kinase substrate sites from in vitro kinase-to-phosphosite screens

Substrates and sites (75):
- RPL19 (ribosomal protein L19): S122
- JPT2 (Jupiter microtubule associated homolog 2): T100
- CNPY2 (canopy FGF signaling regulator 2): S74
- FASN (fatty acid synthase): S265; T1999
- LIMCH1 (LIM and calponin homology domains 1): S970
- SFPQ (splicing factor proline and glutamine rich): S283
- TKT (transketolase): S3
- HSPA9 (heat shock protein family A (Hsp70) member 9): S200
- NME1 (NME/NM23 nucleoside diphosphate kinase 1): T7
- CAPZB (capping actin protein of muscle Z-line subunit beta): T186
- SPTAN1 (spectrin alpha, non-erythrocytic 1): T1238
- KHDRBS1 (KH RNA binding domain containing, signal transduction associated 1): S29
- SNU13 (small nuclear ribonucleoprotein 13): S122
- HSPA8 (heat shock protein family A (Hsp70) member 8): S362
- RPS11 (ribosomal protein S11): S67
- EEF1D (eukaryotic translation elongation factor 1 delta): T129
- RPL13 (ribosomal protein L13): S97
- TMSB10 (thymosin beta 10): S12
- ERCC5 (ERCC excision repair 5, endonuclease): S382
- SCAMP2 (secretory carrier membrane protein 2): T109
- NUP98 (nucleoporin 98 and 96 precursor): T687
- PPA1 (inorganic pyrophosphatase 1): T245; T246
- ADGRE5 (adhesion G protein-coupled receptor E5): T732
- KRT18 (keratin 18): S401; T404
- SERBP1 (SERPINE1 mRNA binding protein 1): S202
- SNW1 (SNW domain containing 1): S234
- RANGAP1 (Ran GTPase activating protein 1): T60
- CARS1 (cysteinyl-tRNA synthetase 1): S117
- KLC1 (kinesin light chain 1): S524
- MYL6 (myosin light chain 6): T22
- ATXN2L (ataxin 2 like): S273
- TUBB (tubulin beta class I): T55
- ANXA2 (annexin A2): S26; T3
- UCHL3 (ubiquitin C-terminal hydrolase L3): S126
- DFFA (DNA fragmentation factor subunit alpha): S305
- SNX9 (sorting nexin 9): S116
- HSPA5 (heat shock protein family A (Hsp70) member 5): T527
- NAP1L1 (nucleosome assembly protein 1 like 1): T64
- CAST (calpastatin): S610
- CTTN (cortactin): S432
- ANXA3 (annexin A3): S21
- STX4 (syntaxin 4): S115
- CFL2 (cofilin 2): S3
- KPNA2 (karyopherin subunit alpha 2): T73
- ARFGAP3 (ARF GTPase activating protein 3): S229
- PDLIM5 (PDZ and LIM domain 5): S76
- EIF3C (eukaryotic translation initiation factor 3 subunit C): S754
- PHGDH (phosphoglycerate dehydrogenase): S14
- P4HB (prolyl 4-hydroxylase subunit beta): S88
- HBS1L (HBS1 like translational GTPase): S67
- PLIN3 (perilipin 3): S163
- TARS1 (threonyl-tRNA synthetase 1): S702
- PRDX4 (peroxiredoxin 4): S73
- NCOA7 (nuclear receptor coactivator 7): S326
- TPI1 (triosephosphate isomerase 1): S97
- PCBP1 (poly(rC) binding protein 1): T229
- H1-4 (H1.4 linker histone, cluster member): S55
- O15320-8: S368
- SF3A1 (splicing factor 3a subunit 1): S506
- MTA2 (metastasis associated 1 family member 2): S435
- UBAP2L (ubiquitin associated protein 2 like): S247
- RBMX (RNA binding motif protein X-linked): S317
- TPD52L2 (TPD52 like 2): T146
- PKM (pyruvate kinase M1/2): T80
- NUCB1 (nucleobindin 1): T148
- RPS29 (ribosomal protein S29): S9
- UBA1 (ubiquitin like modifier activating enzyme 1): S16
- CALD1 (caldesmon 1): S123; S125; S128
- PSMD4 (proteasome 26S subunit ubiquitin receptor, non-ATPase 4): S358; T264
- EEF1G (eukaryotic translation elongation factor 1 gamma): S304
- HSP90AA1 (heat shock protein 90 alpha family class A member 1): T624
- CDC42 (cell division cycle 42): T161
- PRKDC (protein kinase, DNA-activated, catalytic subunit): T2649
- CLASP2 (cytoplasmic linker associated protein 2): S1027
- SRRT (serrate, RNA effector molecule): T668
